executive
Homo sapiens, Harmonizome dataset GeneRIF Biological Term Annotations

Set type: biological term
Association: gene-biological term associations from literature-supported statements describing functions of genes
Measurement: association by literature curation

Genes (49):
ACE ANXA7 APOE BBC3 BDNF CACNA1C CAMTA1 CHMP2B CHRM1 CHRNA5 CHRNB4 CLU COMT DNAJC9 DRD1 DRD2 DRD4 FMR1 GALT GRM3 GTF2IRD2 HPS4 HTR1B HTR1F HTR2A
IDE IGF1 LRRK2 MAPT MSS51 MTHFR NF1 NTF3 PCLO PER3 PMAIP1 PPP3CB PRODH PSEN1 SGCE SLC6A3 SLC6A4 STH TOMM40 TPH2 VCP WDR72 WWC1 ZNF804A
